amelogenesis imperfecta
Saccharomyces cerevisiae S288C, Alliance of Genome Resources disease annotations

A dental enamel hypoplasia characterized by abnormal enamel formation.

Identifier: DOID:2187
Synonyms: congenital enamel hypoplasia
Parent terms: is a monogenic disease; is a dental enamel hypoplasia
Child terms with annotated genes: Heimler syndrome 1 (1); Jalili syndrome (1); Kohlschutter-Tonz syndrome (9)
Evidence codes: ISS sequence or structural similarity

Associated genes (1):
- RCH1 (Rch1p): implicated, ISS based on SLC10A7 (Hsa) PMID:29878199

Further genes annotated to more specific terms (11):
- DAL5 (allantoate permease)
- SOA1 (Soa1p)
- IDH1 (isocitrate dehydrogenase (NAD(+)) IDH1)
- TNA1 (Tna1p)
- PHO90 (SPX domain-containing inorganic phosphate transporter)
- RAV2 (Rav2p)
- PHO91 (Pho91p)
- THI73 (Thi73p)
- PHO87 (SPX domain-containing inorganic phosphate transporter)
- PEX1 (AAA family ATPase peroxin 1)
- MAM3 (Mam3p)
